transcription regulator complex
Schizosaccharomyces pombe, Gene Ontology annotations

A protein complex that is capable of associating with DNA by direct binding, or via other DNA-binding proteins or complexes, and regulating transcription.

Identifier: GO:0005667
Parent terms: is a protein-containing complex
Child terms with annotated genes: RNA polymerase I transcription regulator complex (8); NuRD complex (4); transcription repressor complex (6); RNA polymerase II transcription regulator complex (63); RNA polymerase III transcription regulator complex (9)
Aspect: cellular component
Evidence codes: IBA biological aspect of ancestor; IEA electronic annotation

Genes annotated directly (4):
- ldb1 (LIM domain binding protein): part of, IBA
- sub1 (transcription coactivator PC4): part of, IBA
- taf4 (transcription factor TFIID complex subunit Taf4): part of, IEA
- tbp1 (TATA-binding protein): part of, IEA

Further genes annotated to more specific terms (86):
acr1, atf1, bdp1, brf1, bur6, cdc10, clr1, clr2, clr3, fkh2, hif2, mat1-Mc, mat1-Mi, mbx1, mcs2, mcs6, med14, med18, med20, med31, med6, med7, med8, mit1, ncb2,
nrm1, pap1, pcr1, php2, php3, php4, php5, pmc4, pmh1, prr1, ptr8, rad15, rep2, res1, res2, rox3, rrn10, rrn11, rrn5, rrn6, rrn7, sep1, sfc1, sfc3, sfc4,
sfc6, sfc7, sfc9, spp27, srb4, ssl1, ssn6, ste11, taf1, taf10, taf11, taf12, taf13, taf2, taf3, taf5, taf51, taf6, taf7, taf8, taf9, tfa1, tfa2, tfb1, tfb2,
tfb4, tfb5, tfb6, tfg1, tfg2, tfg3, toa1, toa2, tup11, tup12, yox1
